Compound: PHENYLEPHRINE HYDROCHLORIDE
Species: Homo sapiens
Database: DSigDB
Evidence: approved drug, PubChem bioassay activity

Targets (8):
- ADRA1A (adrenoceptor alpha 1A)
- ADRA1B (adrenoceptor alpha 1B)
- ADRA1D (adrenoceptor alpha 1D)
- ADRB2 (adrenoceptor beta 2): Potency 0.3663 uM
- DRD1 (dopamine receptor D1)
- DRD2 (dopamine receptor D2)
- DRD3 (dopamine receptor D3)
- TDP1 (tyrosyl-DNA phosphodiesterase 1): Potency 2.5929 uM
